# ASCC2

Organism: Homo sapiens
Source: miEAA, NPInter mature

microRNAs (13):
- hsa-miR-151a-3p
- hsa-miR-151b
- hsa-miR-185-3p
- hsa-miR-188-3p
- hsa-miR-204-3p
- hsa-miR-211-3p
- hsa-miR-2276-3p
- hsa-miR-3167
- hsa-miR-4306
- hsa-miR-4644
- hsa-miR-665
- hsa-miR-6866-3p
- hsa-miR-876-5p
